GO term: positive regulation of isotype switching to IgE isotypes
Species: Canis lupus familiaris
Database: Gene Ontology annotations
Description: Any process that activates or increases the frequency, rate or extent of isotype switching to IgE isotypes.
Identifier: GO:0048295
Synonyms: positive regulation of class switch recombination to IgE isotypes; positive regulation of class switching to IgE isotypes; positive regulation of isotype switch recombination to IgE isotypes; up regulation of isotype switching to IgE isotypes; up-regulation of isotype switching to IgE isotypes; upregulation of isotype switching to IgE isotypes
Parent terms: is a positive regulation of isotype switching; is a regulation of isotype switching to IgE isotypes
Regulates: positively regulates isotype switching to IgE isotypes
Aspect: biological process
Evidence codes: ISS sequence or structural similarity

Genes annotated directly (1):
- IL4 (interleukin 4): involved in, ISS
